# Mackenzie's Mission_Reproductive Carrier Screening (part 1 of 4)

Organism: Homo sapiens
Source: PanelApp Australia gene panels (green: diagnostic grade; amber: borderline; red: low evidence)

This panel has been developed by Mackenzie's Mission, a reproductive carrier screening project that will offer testing to 10,000 couples. Criteria used to select genes are: the condition should be life-limiting or disabling, with childhood onset, such that couples would be likely to take steps to avoid having an affected child; and/or be one for which early diagnosis and intervention would substantially change outcome (PMID: 32678339). The panel is managed by Mackenzie's Mission. Please note this panel is no longer in use but represents a historical record of the gene list used by Mackenzie's Mission.

Genes on the panel (1331):
- AAAS: green, (biallelic; Achalasia-addisonianism-alacrimia syndrome, 231550 (3))
- AARS2: green, (biallelic; Combined oxidative phosphorylation deficiency 8, 614096 (3))
- ABAT: green, (biallelic; GABA-transaminase deficiency, 613163 (3))
- ABCA12: green, (biallelic; Ichthyosis, congenital, autosomal recessive 4A, 601277 (3))
- ABCA3: green, (biallelic; Surfactant metabolism dysfunction, pulmonary, 3, 610921 (3))
- ABCA4: red, (biallelic; Stargardt disease 1 MIM#248200; Retinal dystrophy, early-onset severe MIM#248200)
- ABCB11: green, (biallelic; Cholestasis, progressive familial intrahepatic 2, 601847 (3))
- ABCB4 (ATP binding cassette subfamily B member 4): green, (biallelic; Cholestasis, progressive familial intrahepatic 3, 602347 (3))
- ABCB7: green, (x-linked; Anemia, sideroblastic, with ataxia, 301310 (3))
- ABCC6: red, (biallelic; Pseudoxanthoma elasticum MIM#264800; Arterial calcification, generalized, of infancy, 2 MIM#614473)
- ABCC8: green, (biallelic; Hyperinsulinemic hypoglycemia, familial, 1, 256450 (3))
- ABCD1: green, (x-linked; Adrenoleukodystrophy, 300100 (3))
- ABHD5 (abhydrolase domain containing 5, lysophosphatidic acid acyltransferase): green, (biallelic; Chanarin-Dorfman syndrome, 275630 (3))
- ACAD9: green, (biallelic; Mitochondrial complex I deficiency due to ACAD9 deficiency, 611126 (3))
- ACADM: green, (biallelic; Acyl-CoA dehydrogenase, medium chain, deficiency of, MIM #201450)
- ACADVL: green, (biallelic; VLCAD deficiency, 201475 (3))
- ACAT1: green, (biallelic; Alpha-methylacetoacetic aciduria, 203750 (3))
- ACE: green, (biallelic; Renal tubular dysgenesis, 267430 (3))
- ACO2: green, (biallelic; Infantile cerebellar-retinal degeneration, 614559 (3))
- ACOX1: green, (biallelic; Peroxisomal acyl-CoA oxidase deficiency, 264470 (3))
- ACSF3 (acyl-CoA synthetase family member 3): red, (biallelic; Combined malonic and methylmalonic aciduria, MIM#614265)
- ACTA1: green, (biallelic; Myopathy, congenital, with fiber-type disproportion 1, 255310 (3))
- ACY1: red, (biallelic; Aminoacylase 1 deficiency, MIM# 609924) PMID:16274666 PMID:16465618
- ADA: green, (biallelic; Adenosine deaminase deficiency, partial, 102700 (3))
- ADA2: green, (biallelic; Polyarteritis nodosa, childhood-onset, 615688 (3))
- ADAMTS13: green, (biallelic; Thrombotic thrombocytopenic purpura, familial, 274150 (3))
- ADAMTS2: green, (biallelic; Ehlers-Danlos syndrome, type VIIC, 225410 (3))
- ADAMTSL2: green, (biallelic; Geleophysic dysplasia 1, 231050 (3))
- ADAR: green, (biallelic; Aicardi-Goutieres syndrome 6, 615010 (3))
- ADAT3: green, (biallelic; Mental retardation, autosomal recessive 36, 615286 (3))
- ADGRG1: green, (biallelic; Polymicrogyria, bilateral frontoparietal, 606854 (3))
- ADGRV1: green, (biallelic; Usher syndrome, type 2C, 605472 (3))
- ADPRS: red, (biallelic; Neurodegeneration, childhood-onset, stress-induced, with variable ataxia and seizures, MIM#618170) PMID:30100084 PMID:30401461
- ADSL (adenylosuccinate lyase): green, (biallelic; Adenylosuccinase deficiency, 103050 (3))
- AFF2: red, (x-linked; Mental retardation, X-linked, FRAXE type, #309548)
- AFG2A: green, (biallelic; Epilepsy, hearing loss, and mental retardation syndrome, 616577 (3), Autosomal recessive)
- AGA (aspartylglucosaminidase): green, (biallelic; Aspartylglucosaminuria, 208400 (3))
- AGBL5 (AGBL carboxypeptidase 5): green, (biallelic; Retinitis pigmentosa 75, 617023 (3), Autosomal recessive)
- AGK (acylglycerol kinase): green, (biallelic; Sengers syndrome, 212350 (3))
- AGL: green, (biallelic; Glycogen storage disease IIIa, 232400 (3))
- AGPS: green, (biallelic; Chondrodysplasia punctata, rhizomelic, type 3, 600121 (3))
- AGRN: green, (biallelic; Myasthenic syndrome, congenital, 8, with pre- and postsynaptic defects, 615120 (3))
- AGT: green, (biallelic; Renal tubular dysgenesis, 267430 (3))
- AGXT: green, (biallelic; Hyperoxaluria, primary, type 1, 259900 (3))
- AHI1: green, (biallelic; Joubert syndrome-3, 608629 (3))
- AIFM1: green, (x-linked; Cowchock syndrome, 310490 (3))
- AIMP1: green, (biallelic; Leukodystrophy, hypomyelinating, 3, 260600 (3))
- AIPL1: green, (biallelic; Cone-rod dystrophy, 604393 (3))
- AK2: green, (biallelic; Reticular dysgenesis, 267500 (3))
- AKR1D1: green, (biallelic; Bile acid synthesis defect, congenital, 2, 235555 (3))
- ALAD: green, (biallelic; Porphyria, acute hepatic, 612740 (3))
- ALDH18A1: green, (biallelic; Spastic paraplegia 9B, autosomal recessive, 616586 (3))
- ALDH1A3: green, (biallelic; Microphthalmia, isolated 8, 615113 (3))
- ALDH3A2: green, (biallelic; Sjogren-Larsson syndrome, 270200 (3))
- ALDH5A1 (aldehyde dehydrogenase 5 family member A1): green, (biallelic; Succinic semialdehyde dehydrogenase deficiency, 271980 (3))
- ALDH7A1: green, (biallelic; Epilepsy, pyridoxine-dependent, 266100 (3))
- ALDOB: green, (biallelic; Fructose intolerance, 229600 (3))
- ALG1: green, (biallelic; Congenital disorder of glycosylation, type Ik, 608540 (3))
- ALG11: green, (biallelic; Congenital disorder of glycosylation, type Ip, 613661 (3))
- ALG12: green, (biallelic; Congenital disorder of glycosylation, type Ig, 607143 (3))
- ALG2: green, (biallelic; Myasthenic syndrome, congenital, 14, with tubular aggregates, 616228 (3))
- ALG3: green, (biallelic; Congenital disorder of glycosylation, type Id, 601110 (3))
- ALG6: green, (biallelic; Congenital disorder of glycosylation, type Ic, 603147 (3))
- ALG8: green, (biallelic; Congenital disorder of glycosylation, type Ih, 608104 (3))
- ALG9 (ALG9 alpha-1,2-mannosyltransferase): green, (biallelic; Congenital disorder of glycosylation, type Il, 608776 (3))
- ALMS1: green, (biallelic; Alstrom syndrome, 203800 (3))
- ALOX12B: green, (biallelic; Ichthyosis, congenital, autosomal recessive 2, 242100 (3))
- ALOXE3: green, (biallelic; Ichthyosis, congenital, autosomal recessive 3, 606545 (3))
- ALPL: green, (biallelic; Hypophosphatasia, infantile, 241500 (3))
- ALS2: green, (biallelic; Primary lateral sclerosis, juvenile, 606353 (3))
- AMPD2: green, (biallelic; Pontocerebellar hypoplasia, type 9, 615809 (3))
- AMT: green, (biallelic; Glycine encephalopathy, 605899 (3))
- ANKS6: green, (biallelic; Nephronophthisis 16, 615382 (3))
- ANTXR1: green, (biallelic; GAPO syndrome, 230740 (3))
- ANTXR2: green, (biallelic; Hyaline fibromatosis syndrome, 228600 (3))
- AP1S2: green, (x-linked; Mental retardation, X-linked syndromic 5, 304340 (3))
- AP3B2 (adaptor related protein complex 3 subunit beta 2): green, (biallelic; Epileptic encephalopathy, early infantile, 48, 617276 (3), Autosomal recessive)
- AP4B1: green, (biallelic; Spastic paraplegia 47, autosomal recessive, 614066 (3))
- AP4M1: green, (biallelic; Spastic paraplegia 50, autosomal recessive, 612936 (3))
- AP4S1: green, (biallelic; Spastic paraplegia 52, autosomal recessive, 614067 (3))
- APTX: green, (biallelic; Ataxia, early-onset, with oculomotor apraxia and hypoalbuminemia, 208920 (3))
- AQP2: green, (biallelic; Diabetes insipidus, nephrogenic, 125800 (3))
- ARFGEF2: green, (biallelic; Periventricular heterotopia with microcephaly, 608097 (3))
- ARG1: green, (biallelic; Argininemia, 207800 (3))
- ARHGEF9: green, (x-linked; Epileptic encephalopathy, early infantile, 8, 300607 (3))
- ARL13B: green, (biallelic; Joubert syndrome 8, 612291 (3))
- ARL6 (ARF like GTPase 6): green, (biallelic; Bardet-Biedl syndrome 3, 600151 (3))
- ARPC1B: green, (biallelic; Platelet abnormalities with eosinophilia and immune-mediated inflammatory disease, 617718 (3), Autosomal recessive)
- ARSA: green, (biallelic; Metachromatic leukodystrophy, 250100 (3))
- ARSB: green, (biallelic; Mucopolysaccharidosis type VI (Maroteaux-Lamy), 253200 (3))
- ARV1: green, (biallelic; Epileptic encephalopathy, early infantile, 38, 617020 (3), Autosomal recessive)
- ARX: green, (x-linked; Hydranencephaly with abnormal genitalia, 300215 (3))
- ASAH1: green, (biallelic; Farber lipogranulomatosis, 228000 (3))
- ASCC1: green, (biallelic; Spinal muscular atrophy with congenital bone fractures 2, MIM#616867)
- ASL: green, (biallelic; Argininosuccinic aciduria, 207900 (3))
- ASNS: green, (biallelic; Asparagine synthetase deficiency, 615574 (3))
- ASPA: green, (biallelic; Canavan disease, 271900 (3))
- ASPM: green, (biallelic; Microcephaly 5, primary, autosomal recessive, 608716 (3))
- ASS1: green, (biallelic; Citrullinemia, 215700 (3))
- ATAD1: green, (biallelic; Hyperekplexia 4, 618011 (3), Autosomal recessive)
- ATCAY: green, (biallelic; Ataxia, cerebellar, Cayman type, 601238 (3))
- ATF6 (activating transcription factor 6): green, (biallelic; Achromatopsia 7, 616517 (3), Autosomal recessive)
- ATM (ATM serine/threonine kinase): green, (biallelic; Ataxia-telangiectasia, 208900 (3))
- ATOH7 (atonal bHLH transcription factor 7): green, (biallelic; Persistent hyperplastic primary vitreous, autosomal recessive, 221900 (3))
- ATP13A2: green, (biallelic; Spastic paraplegia 78, autosomal recessive, 617225 (3))
- ATP6AP1: green, (x-linked; Immunodeficiency 47, 300972 (3), X-linked recessive)
- ATP6V0A2 (ATPase H+ transporting V0 subunit a2): green, (biallelic; Cutis laxa, autosomal recessive, type IIA, 219200 (3))
- ATP6V0A4: green, (biallelic; Renal tubular acidosis, distal, autosomal recessive, 602722 (3))
- ATP6V1B1: green, (biallelic; Renal tubular acidosis with deafness, 267300 (3))
- ATP7A: green, (x-linked; Menkes disease, 309400 (3))
- ATP7B: green, (biallelic; Wilson disease, 277900 (3))
- ATP8A2: green, (biallelic; ?Cerebellar ataxia, mental retardation, and dysequilibrium syndrome 4)
- ATP8B1: green, (biallelic; Cholestasis, progressive familial intrahepatic 1, 211600 (3))
- ATR: green, (biallelic; Seckel syndrome 1, 210600 (3))
- ATRX: green, (x-linked; ATR-X-related syndrome MONDO:0016980)
- AUH: green, (biallelic; 3-methylglutaconic aciduria, type I, 250950 (3))
- B3GALNT2: green, (biallelic; Muscular dystrophy-dystroglycanopathy (congenital with brain and eye anomalies, type A, 11, 615181 (3))
- B3GALT6: green, (biallelic; Spondyloepimetaphyseal dysplasia with joint laxity, type 1, with or without fractures, 271640 (3))
- B3GAT3: green, (biallelic; Multiple joint dislocations, short stature, craniofacial dysmorphism, and congenital heart defects, 245600 (3))
- B3GLCT: green, (biallelic; Peters-plus syndrome, 261540 (3))
- B4GALNT1 (beta-1,4-N-acetyl-galactosaminyltransferase 1): green, (biallelic; Spastic paraplegia 26, autosomal recessive, 609195 (3))
- B4GALT7: green, (biallelic; Ehlers-Danlos syndrome, progeroid type, 1, 130070 (3))
- B9D1: amber, (biallelic; Meckel syndrome 9, MIM# 614209; Joubert syndrome 27, MIM# 617120) PMID:24886560 PMID:21493627
- BBS1: green, (biallelic; Bardet-Biedl syndrome 1, 209900 (3))
- BBS10: green, (biallelic; Bardet-Biedl syndrome 10, 615987 (3))
- BBS12: green, (biallelic; Bardet-Biedl syndrome 12, 615989 (3))
- BBS2: green, (biallelic; Bardet-Biedl syndrome 2, 615981 (3))
- BBS4 (Bardet-Biedl syndrome 4): green, (biallelic; Bardet-Biedl syndrome 4, 615982 (3))
- BBS5 (Bardet-Biedl syndrome 5): green, (biallelic; Bardet-Biedl syndrome 5, 615983 (3))
- BBS7: green, (biallelic; Bardet-Biedl syndrome 7, 615984 (3))
- BBS9: green, (biallelic; Bardet-Biedl syndrome 9, 615986 (3))
- BCAP31: red, (x-linked; Deafness, dystonia, and cerebral hypomyelination, MIM# 300475) PMID:24011989 PMID:31330203
- BCKDHA: green, (biallelic; Maple syrup urine disease, type Ia, 248600 (3))
- BCKDHB: green, (biallelic; Maple syrup urine disease, type Ib, 248600 (3))
- BCKDK: green, (biallelic; Branched-chain ketoacid dehydrogenase kinase deficiency, 614923 (3))
- BCS1L: green, (biallelic; GRACILE syndrome, 603358 (3))
- BGN: green, (x-linked; Meester-Loeys syndrome, 300989 (3), X-linked)
- BIN1: green, (biallelic; Myopathy, centronuclear, autosomal recessive, 255200 (3))
- BLM: green, (biallelic; Bloom syndrome, 210900 (3))
- BLTP1 (bridge-like lipid transfer protein family member 1): green, (biallelic; Alkuraya-Kucinskas syndrome, 617822 (3), Autosomal recessive)
- BMPER: green, (biallelic; Diaphanospondylodysostosis, 608022 (3))
- BMPR1B: green, (biallelic; Acromesomelic dysplasia, Demirhan type, 609441 (3), Autosomal recessive)
- BOLA3: green, (biallelic; Multiple mitochondrial dysfunctions syndrome 2, 614299 (3))
- BRAT1: green, (biallelic; Rigidity and multifocal seizure syndrome, lethal neonatal, 614498 (3))
- BRF1: green, (biallelic; Cerebellofaciodental syndrome, 616202 (3))
- BRWD3: green, (x-linked; Mental retardation, X-linked 93, 300659 (3))
- BSCL2 (BSCL2 lipid droplet biogenesis associated, seipin): green, (biallelic; Encephalopathy, progressive, with or without lipodystrophy, 615924 (3))
- BSND: green, (biallelic; Bartter syndrome, type 4a, 602522 (3))
- BTK: green, (x-linked; Agammaglobulinemia and isolated hormone deficiency, 307200 (3))
- BUB1B: green, (biallelic; Mosaic variegated aneuploidy syndrome 1, 257300 (3))
- C12orf57: green, (biallelic; Temtamy syndrome, 218340 (3))
- C19orf12: green, (biallelic; Neurodegeneration with brain iron accumulation 4, 614298 (3))
- C1QA: green, (biallelic; C1q deficiency, 613652 (3))
- C1QB: green, (biallelic; C1q deficiency, 613652 (3))
- C1QC: green, (biallelic; C1q deficiency, 613652 (3))
- C2CD3: green, (biallelic; Orofaciodigital syndrome XIV)
- C3: green, (biallelic; C3 deficiency, 613779 (3))
- C5: green, (biallelic; C5 deficiency, 609536 (3))
- C6: green, (biallelic; C6 deficiency, 612446 (3))
- C7: green, (biallelic; C7 deficiency, 610102 (3))
- C8B: green, (biallelic; C8 deficiency, type II, 613789 (3))
- CA2: green, (biallelic; Osteopetrosis, autosomal recessive 3, with renal tubular acidosis, 259730 (3))
- CABP4: green, (biallelic; Cone-rod synaptic disorder, congenital nonprogressive, 610427 (3))
- CANT1: green, (biallelic; Desbuquois dysplasia, 251450 (3))
- CAPN3 (calpain 3): green, (biallelic; Muscular dystrophy, limb-girdle, type 2A, 253600 (3))
- CARD11: green, (biallelic; Immunodeficiency 11, 615206 (3))
- CARD9: green, (biallelic; Candidiasis, familial, 2, autosomal recessive, 212050 (3))
- CARS2: green, (biallelic; Combined oxidative phosphorylation deficiency 27, 616672 (3), Autosomal recessive)
- CASK: green, (x-linked; Mental retardation, with or without nystagmus)
- CASQ2: green, (biallelic; Ventricular tachycardia, catecholaminergic polymorphic, 2, 611938 (3))
- CASR: green, (biallelic; Hyperparathyroidism, neonatal, 239200 (3))
- CAVIN1: green, (biallelic; Lipodystrophy, congenital generalized, type 4, 613327 (3))
- CBS: red, (biallelic; Homocystinuria, B6-responsive and nonresponsive types, 236200 (3))
- CC2D1A: green, (biallelic; Mental retardation, autosomal recessive 3, 608443 (3))
- CC2D2A: green, (biallelic; Joubert syndrome 9, 612285 (3))
- CCBE1: green, (biallelic; Hennekam lymphangiectasia-lymphedema syndrome 1, 235510 (3))
- CCDC39: green, (biallelic; Ciliary dyskinesia, primary, 14, 613807 (3))
- CCDC40: green, (biallelic; Ciliary dyskinesia, primary, 15, 613808 (3))
- CCDC8 (coiled-coil domain containing 8 subunit of 3M complex): green, (biallelic; 3-M syndrome 3, 614205 (3))
- CCDC88C: green, (biallelic; Hydrocephalus, nonsyndromic, autosomal recessive, 236600 (3))
- CCN6: green, (biallelic; Arthropathy, progressive pseudorheumatoid, of childhood, 208230 (3))
- CCNO: green, (biallelic; Ciliary diskinesia, primary, 29, 615872 (3))
- CD27: green, (biallelic; Lymphoproliferative syndrome 2, 615122 (3))
- CD3D: green, (biallelic; Immunodeficiency 19, 615617 (3))
- CD40 (CD40 molecule): green, (biallelic; Immunodeficiency with hyper-IgM, type 3, 606843 (3))
- CD40LG: green, (x-linked; Immunodeficiency, X-linked, with hyper-IgM, 308230 (3))
- CD55: green, (biallelic; Complement hyperactivation, angiopathic thrombosis, and protein-losing enteropathy, 226300 (3), Autosomal recessive)
- CD81: red, (biallelic; Immunodeficiency, common variable, 6, 613496 (3)) PMID:20237408
- CDC45: green, (biallelic; Meier-Gorlin syndrome 7, 617063 (3), Autosomal recessive)
- CDH11: green, (biallelic; Elsahy-Waters syndrome, 211380 (3), Autosomal recessive)
- CDH23: green, (biallelic; Usher syndrome, type 1D, 601067 (3))
- CDH3: green, (biallelic; Ectodermal dysplasia, ectrodactyly, and macular dystrophy, 225280 (3))
- CDK10: green, (biallelic; Al Kaissi syndrome, 617694 (3), Autosomal recessive)
- CDK5RAP2: green, (biallelic; Microcephaly 3, primary, autosomal recessive, 604804 (3))
- CDT1: green, (biallelic; Meier-Gorlin syndrome 4, 613804 (3))
- CEP120: green, (biallelic; Short-rib thoracic dysplasia 13 with or without polydactyly, 616300 (3))
- CEP152: green, (biallelic; Seckel syndrome 5, 613823 (3))
- CEP290: green, (biallelic; Joubert syndrome 5, 610188 (3))
- CEP41: green, (biallelic; Joubert syndrome 15, 614464 (3))
- CEP78: green, (biallelic; Cone-rod dystrophy and hearing loss, 617236 (3), Autosomal recessive)
- CERS3: green, (biallelic; Ichthyosis, congenital, autosomal recessive 9, 615023 (3))
- CFAP410: green, (biallelic; Retinal dystrophy with macular staphyloma, 617547 (3), Autosomal recessive)
- CFAP418: green, (biallelic; Cone-rod dystrophy 16, 614500 (3))
- CFD: green, (biallelic; Complement factor D deficiency, 613912 (3))
- CFH: green, (biallelic; Complement factor H deficiency, 609814 (3))
- CFI: green, (biallelic; Complement factor I deficiency, 610984 (3))
- CFL2: green, (biallelic; Nemaline myopathy 7, autosomal recessive, 610687 (3))
- CFP (complement factor properdin): green, (x-linked; Properdin deficiency, X-linked, 312060 (3))
- CFTR: green, (biallelic; Cystic fibrosis, 219700 (3))
- CHAT: green, (biallelic; Myasthenic syndrome, congenital, 6, presynaptic, 254210 (3))
- CHKB (choline kinase beta): green, (biallelic; Muscular dystrophy, congenital, megaconial type, 602541 (3))
- CHM: green, (x-linked; Choroideremia)
- CHRNA1: green, (biallelic; Multiple pterygium syndrome, lethal type, 253290 (3))
- CHRND: green, (biallelic; Myasthenic syndrome, congenital, 3B, fast-channel, 616322 (3))
- CHRNE: green, (biallelic; Myasthenic syndrome, congenital, 4A, slow-channel, 605809 (3))
- CHRNG: green, (biallelic; Escobar syndrome, 265000 (3))
- CHST14: green, (biallelic; Ehlers-Danlos syndrome, musculocontractural type 1, 601776 (3))
- CHST3: green, (biallelic; Spondyloepiphyseal dysplasia with congenital joint dislocations, 143095 (3))
- CHSY1: green, (biallelic; Temtamy preaxial brachydactyly syndrome, 605282 (3))
- CIB2 (calcium and integrin binding family member 2): red, (biallelic; Usher syndrome, type IJ, 614869 (3))
- CIITA (class II major histocompatibility complex transactivator): green, (biallelic; Bare lymphocyte syndrome, type II, complementation group A, 209920 (3))
- CISD2: green, (biallelic; Wolfram syndrome 2, 604928 (3))
- CIT: green, (biallelic; Microcephaly 17, primary, autosomal recessive, 617090 (3))
- CKAP2L: green, (biallelic; Filippi syndrome, 272440 (3))
- CLCF1: green, (biallelic; Cold-induced sweating syndrome 2, 610313 (3))
- CLCN2 (chloride voltage-gated channel 2): green, (biallelic; Leukoencephalopathy with ataxia, 615651 (3))
- CLCN4: green, (x-linked; Raynaud-Claes syndrome, MIM #300114) PMID:27550844
- CLCN5 (Cl-/H+ antiporter 5): green, (x-linked; Dent disease, 300009 (3))
- CLCN7: green, (biallelic; Osteopetrosis, autosomal recessive 4, 611490 (3))
- CLCNKB: green, (biallelic; Bartter syndrome, type 4b, digenic, 613090 (3))
- CLDN1 (claudin 1): green, (biallelic; Ichthyosis, leukocyte vacuoles, alopecia, and sclerosing cholangitis, 607626 (3))
- CLDN10: green, (biallelic; HELIX syndrome, 617671 (3), Autosomal recessive)
- CLDN19: green, (biallelic; Hypomagnesemia 5, renal, with ocular involvement, 248190 (3))
- CLMP (CXADR like cell adhesion molecule): green, (biallelic; Congenital short bowel syndrome, 615237 (3))
- CLN3: green, (biallelic; Ceroid lipofuscinosis, neuronal, 3, 204200 (3))
- CLN5: green, (biallelic; Ceroid lipofuscinosis, neuronal, 5, 256731 (3))
- CLN6: green, (biallelic; Ceroid lipofuscinosis, neuronal 6, 601780 (3))
- CLN8 (CLN8 transmembrane ER and ERGIC protein): green, (biallelic; Ceroid lipofuscinosis, neuronal, 8, 600143 (3))
- CLP1 (cleavage factor polyribonucleotide kinase subunit 1): green, (biallelic; Pontocerebellar hypoplasia, type 10, 615803 (3))
- CLPB: green, (biallelic; 3-methylglutaconic aciduria, type VII, with cataracts, neurologic involvement and neutropenia, 616271 (3))
- CLPP: green, (biallelic; Perrault syndrome 3, 614129 (3))
- CLRN1: green, (biallelic; Usher syndrome, type 3A, 276902 (3))
- CNGA3: green, (biallelic; Achromatopsia-2, 216900 (3))
- CNGB3: green, (biallelic; Macular degeneration, juvenile, 248200 (3))
- CNNM4: green, (biallelic; Jalili syndrome, 217080 (3))
- CNTNAP1: green, (biallelic; Lethal congenital contracture syndrome 7, 616286 (3))
- CNTNAP2: green, (biallelic; Cortical dysplasia-focal epilepsy syndrome, 610042 (3))
- COA8: green, (biallelic; Mitochondrial complex IV deficiency, 220110 (3))
- COG5: red, (biallelic; Congenital disorder of glycosylation, type IIi, MIM# 613612) PMID:23228021 PMID:31572517
- COG6: green, (biallelic; Congenital disorder of glycosylation, type IIl, 614576 (3))
- COG7: green, (biallelic; Congenital disorder of glycosylation, type IIe, 608779 (3))
- COL11A1: green, (biallelic; Fibrochondrogenesis 1, 228520 (3))
- COL11A2: green, (biallelic; Fibrochondrogenesis 2, 614524 (3))
- COL17A1: green, (biallelic; Epidermolysis bullosa, junctional, non-Herlitz type, 226650 (3))
- COL18A1: green, (biallelic; Knobloch syndrome, type 1, 267750 (3))
- COL27A1: green, (biallelic; Steel Syndrome)
- COL2A1: amber, (both monoallelic and biallelic; Spondyloperipheral dysplasia, MIM #271700) PMID:31755234 PMID:32896647
- COL4A3 (collagen type IV alpha 3 chain): green, (biallelic; Alport syndrome, autosomal recessive, 203780 (3))
- COL4A4: green, (biallelic; Alport syndrome, autosomal recessive, 203780 (3))
- COL4A5 (collagen type IV alpha 5 chain): green, (x-linked; Alport syndrome 1, X-linked)
- COL6A1: green, (biallelic; Ullrich congenital muscular dystrophy 1, 254090 (3))
- COL6A2: green, (biallelic; Ullrich congenital muscular dystrophy 1, 254090 (3))
- COL6A3: green, (biallelic; Ullrich congenital muscular dystrophy 1, 254090 (3))
- COL7A1: green, (biallelic; Epidermolysis bullosa dystrophica, AR, 226600 (3))
- COLEC11: green, (biallelic; 3MC syndrome 2, 265050 (3))
- COLQ: green, (biallelic; Myasthenic syndrome, congenital, 5, 603034 (3))
- COQ2: green, (biallelic; Coenzyme Q10 deficiency, primary, 1, 607426 (3))
- COQ4: green, (biallelic; Coenzyme Q10 deficiency, primary, 7, 616276 (3))
- COQ6: green, (biallelic; Coenzyme Q10 deficiency, primary, 6, 614650 (3))
- COQ8A (coenzyme Q8A): green, (biallelic; Coenzyme Q10 deficiency, primary, 4, 612016 (3))
- COQ8B: green, (biallelic; Nephrotic syndrome, type 9, 615573 (3))
- COX10: green, (biallelic; Leigh syndrome due to mitochondrial COX4 deficiency, 256000 (3))
- COX15: green, (biallelic; Cardioencephalomyopathy, fatal infantile, due to cytochrome c oxidase deficiency 2, 615119 (3))
- COX20: green, (biallelic; Mitochondrial complex IV deficiency, 220110 (3))
- CPAP: green, (biallelic; Microcephaly 6, primary, autosomal recessive, 608393 (3))
- CPLANE1: green, (biallelic; Joubert syndrome 17, 614615 (3))
- CPS1: green, (biallelic; Carbamoylphosphate synthetase I deficiency, 237300 (3))
- CPT1A: green, (biallelic; CPT deficiency, hepatic, type IA, 255120 (3))
- CPT2: green, (biallelic; CPT II deficiency, lethal neonatal, 608836 (3))
- CRB1: green, (biallelic; Leber congenital amaurosis 8, 613835 (3))
- CRB2 (crumbs cell polarity complex component 2): green, (biallelic; Ventriculomegaly with cystic kidney disease, 219730 (3))
- CRLF1: green, (biallelic; Cold-induced sweating syndrome 1, 272430 (3))
- CRPPA (CDP-L-ribitol pyrophosphorylase A): green, (biallelic; Muscular dystrophy-dystroglycanopathy (congenital with brain and eye anomalies), type A, 7, 614643 (3))
- CRTAP: green, (biallelic; Osteogenesis imperfecta, type VII, 610682 (3))
- CSPP1: green, (biallelic; Joubert syndrome 21, 615636 (3))
- CSTB: green, (biallelic; Epilepsy, progressive myoclonic 1A (Unverricht and Lundborg), 254800 (3))
- CTC1: green, (biallelic; Cerebroretinal microangiopathy with calcifications and cysts, 612199 (3))
- CTNS: green, (biallelic; Cystinosis, nephropathic, 219800 (3))
- CTPS1: green, (biallelic; Immunodeficiency 24, 615897 (3))
- CTSA: green, (biallelic; Galactosialidosis, 256540 (3))
- CTSC (cathepsin C): green, (biallelic; Papillon-Lefevre syndrome, 245000 (3))
- CTSD: green, (biallelic; Ceroid lipofuscinosis, neuronal, 10, 610127 (3))
- CTSF: green, (biallelic; Ceroid lipofuscinosis, neuronal, 13, Kufs type, 615362 (3))
- CTSK: green, (biallelic; Pycnodysostosis, 265800 (3))
- CUL4B: green, (x-linked; Mental retardation, X-linked, syndromic 15 (Cabezas type), 300354 (3))
- CUL7 (cullin 7): green, (biallelic; 3-M syndrome 1, 273750 (3))
- CWC27: green, (biallelic; Retinitis pigmentosa with or without skeletal anomalies, 250410 (3), Autosomal recessive)
- CYB5R3: green, (biallelic; Methemoglobinemia, type I, 250800 (3))
- CYBA: green, (biallelic; Chronic granulomatous disease, autosomal, due to deficiency of CYBA, 233690 (3))
- CYBB (cytochrome b-245 beta chain): green, (x-linked; Chronic granulomatous disease, X-linked, 306400 (3))
- CYP11A1: green, (biallelic; Adrenal insufficiency, congenital, with 46XY sex reversal, partial or complete, 613743 (3))
- CYP11B2: green, (biallelic; Hypoaldosteronism, congenital, due to CMO I deficiency, 203400 (3))
- CYP17A1: green, (biallelic; 17,20-lyase deficiency, isolated, 202110 (3))
- CYP1B1: green, (biallelic; Glaucoma 3A, primary open angle, congenital, juvenile, or adult onset, 231300 (3))
- CYP27A1: green, (biallelic; Cerebrotendinous xanthomatosis, 213700 (3))
- CYP2U1 (cytochrome P450 family 2 subfamily U member 1): green, (biallelic; Spastic paraplegia 56, autosomal recessive, 615030 (3))
- CYP4F22: green, (biallelic; Ichthyosis, congenital, autosomal recessive 5, 604777 (3))
- CYP7B1: green, (biallelic; Bile acid synthesis defect, congenital, 3, 613812 (3))
- D2HGDH: green, (biallelic; D-2-hydroxyglutaric aciduria, 600721 (3))
- DARS1: green, (biallelic; Hypomyelination with brainstem and spinal cord involvement and leg spasticity, 615281 (3))
- DARS2: green, (biallelic; Leukoencephalopathy with brain stem and spinal cord involvement and lactate elevation, 611105 (3))
- DBT: green, (biallelic; Maple syrup urine disease, type II, 248600 (3))
- DCAF17: green, (biallelic; Woodhouse-Sakati syndrome, 241080 (3))
- DCDC2: green, (biallelic; Nephronophthisis 19, 616217 (3))
- DCHS1: green, (biallelic; Van Maldergem syndrome 1, 601390 (3))
- DCLRE1C: green, (biallelic; Severe combined immunodeficiency, Athabascan type, 602450 (3))
- DCX: green, (x-linked; Lissencephaly, X-linked, 300067 (3))
- DDC: green, (biallelic; Aromatic L-amino acid decarboxylase deficiency, 608643 (3))
- DDHD2: green, (biallelic; Spastic paraplegia 54, autosomal recessive, 615033 (3))
- DDR2: green, (biallelic; Spondylometaepiphyseal dysplasia, short limb-hand type, 271665 (3))
- DDX11: green, (biallelic; Warsaw breakage syndrome, 613398 (3))
- DDX59: green, (biallelic; Orofaciodigital syndrome V, 174300 (3))
- DENND5A: green, (biallelic; Epileptic encephalopathy, early infantile, 49, 617281 (3), Autosomal recessive)
- DGAT1: green, (biallelic; ?Diarrhea 7, protein-losing enteropathy type)
- DGKE: green, (biallelic; Nephrotic syndrome, type 7, 615008 (3))
- DGUOK (deoxyguanosine kinase): green, (biallelic; Mitochondrial DNA depletion syndrome 3 (hepatocerebral type), 251880 (3))
- DHCR24: green, (biallelic; Desmosterolosis, 602398 (3))
- DHCR7 (7-dehydrocholesterol reductase): green, (biallelic; Smith-Lemli-Opitz syndrome, 270400 (3))
- DHDDS (dehydrodolichyl diphosphate synthase subunit): green, (biallelic; Retinitis pigmentosa 59, 613861 (3))
- DHODH: green, (biallelic; Miller syndrome, 263750 (3))
- DIS3L2: green, (biallelic; Perlman syndrome, 267000 (3))
- DKC1 (dyskerin pseudouridine synthase 1): green, (x-linked; Dyskeratosis congenita, X-linked, 305000 (3))
- DLD: green, (biallelic; Dihydrolipoamide dehydrogenase deficiency, 246900 (3))
- DLG3 (discs large MAGUK scaffold protein 3): green, (x-linked; Mental retardation, X-linked 90, 300850 (3))
- DLL3: green, (biallelic; Spondylocostal dysostosis 1, autosomal recessive, 277300 (3))
- DMD: green, (x-linked; Duchenne muscular dystrophy, 310200 (3))
- DNAAF1: green, (biallelic; Ciliary dyskinesia, primary, 13, 613193 (3))
- DNAAF11: green, (biallelic; Ciliary dyskinesia, primary, 19, 614935 (3))
- DNAAF19: green, (biallelic; Ciliary dyskinesia, primary, 17, 614679 (3))
- DNAAF3: green, (biallelic; Ciliary dyskinesia, primary, 2, 606763 (3))
- DNAAF4 (dynein axonemal assembly factor 4): green, (biallelic; Ciliary dyskinesia, primary, 25, 615482 (3))
- DNAAF5: green, (biallelic; Ciliary dyskinesia, primary, 18, 614874 (3))
- DNAAF6: green, (x-linked; Ciliary dyskinesia, primary, 36, X-linked, 300991 (3), X-linked recessive)
- DNAH11: green, (biallelic; Ciliary dyskinesia, primary, 7, with or without situs inversus, 611884 (3))

Parent terms: is a Screening
